# PCDHA5

Organism: Homo sapiens
Source: miEAA, miRTarBase mature

microRNAs (2):
hsa-miR-181a-5p, hsa-miR-221-3p
